Organism: Arabidopsis thaliana
Source: Gene Ontology annotations
Aspect: molecular function
Evidence codes: IEA electronic annotation; IPI physical interaction

Genes annotated directly (9):
- RBK2 (ROP binding protein kinases 2): enables, IPI with RAC10 PMID:18088316; IPI with ARAC5 PMID:18088316; IEA
- AT5G35960 (Protein kinase family protein): enables, IEA
- AT5G65530 (Protein kinase superfamily protein): enables, IEA
- AT5G18910 (Protein kinase superfamily protein): enables, IEA
- NCRK (Protein kinase superfamily protein): enables, IPI with ARAC5 PMID:18088316
- GTG2 (GPCR-type G protein 2): enables, IPI with GP ALPHA 1 PMID:19135895
- GP ALPHA 1 (G protein alpha subunit 1): enables, IPI with GTG1, GTG2 PMID:19135895
- RBK1 (ROP binding protein kinases 1): enables, IPI with RAC10 PMID:18088316; IPI with ARAC5 PMID:18088316; IEA
- GTG1 (GPCR-type G protein 1): enables, IPI with GP ALPHA 1 PMID:19135895

Further genes annotated to more specific terms (32):
PIR121, AT1G19880, SAD2, AT5G06120, VPS9A, GC4, MYA2, NTF2A, PI-4KBETA1, AT1G26170, XPO1A, AT3G05280, GDAP1, XPO1B, AT3G08943, REP, AT3G08960, AT4G27640, AT2G39805, MOS14, TRN1, AT5G27490, NTF2B, AT2G46520, NTL,
PSD, AT3G17340, REN1, AT3G14910, AT3G59020, VPS9B, AT5G53480

GO term: GTPase binding
Binding to a GTPase, any enzyme that catalyzes the hydrolysis of GTP.
Identifier: GO:0051020
Parent terms: is a enzyme binding
Child terms with annotated genes: small GTPase binding (32)
